microRNA set: Cdc73/Paf1 complex
Species: Homo sapiens
Database: miEAA, miRPathDB GO Cellular component mature

microRNAs (1):
hsa-miR-1226-3p
